ribosomal small subunit export from nucleus (GO:0000056)
Mus musculus, miEAA, GO Annotations indirect mature

microRNAs (13):
mmu-miR-1195, mmu-miR-1199-5p, mmu-miR-139-5p, mmu-miR-3060-3p, mmu-miR-3089-5p, mmu-miR-335-5p, mmu-miR-3471, mmu-miR-376c-3p, mmu-miR-466g, mmu-miR-5135, mmu-miR-665-3p, mmu-miR-706, mmu-miR-760-5p
